Set: hsa-miR-135a
Species: Homo sapiens
Database: Harmonizome dataset TargetScan Predicted Nonconserved microRNA Targets
Link: http://www.targetscan.org/cgi-bin/targetscan/vert_70/targetscan.cgi?mirg=hsa-miR-135a
Set type: microRNA
Association: target gene-microRNA associations predicted using nonconserved miRNA seed sequences
Measurement: association by computational motif search

Genes (255):
ZNF705A, NAP1L2, GABPB2, ANKUB1, UGT2B4, BCAP29, CTSL, ZNF135, ZFYVE28, ZNF705D, NUGGC, ATMIN, ENPP3, IL31RA, VEGFD, GM2A, IL16, ACSL5, ZNF20, PRP4K, ADAR, STAU2, PDE3B, PGM2, SIGLEC6,
TMPO, SYNPO2, GULP1, PBX1, CFLAR, NUDT19, ZNF107, SLC13A4, OAS2, ZNF718, CCDC179, CREBZF, TWSG1, CXCL10, EPB41L5, MRPL16, S1PR3, TNFRSF11B, RPL36AL, C1QBP, CAMK4, MRPL42, PREPL, ZNF670, EDIL3,
SLC1A4, MXRA5, ECT2L, UIMC1, KIF15, MXD3, ZNF805, PPIA, TIMM8B, ITGA2, NFE2L3, HPS3, KCNE1, KRTAP5-7, GK5, GABRG1, DNALI1, ZNF69, ANGPT2, ITGA1, SLC9A4, ZNF138, IRAG1, MRPS12, ICE1,
ZNF140, FARP1, KCNRG, PLEKHG7, ZNF681, THSD7A, ZNF320, CCDC89, DEPTOR, SOWAHB, TMEM236, GAS8-AS1, PAQR3, SAMD8, ASIC5, SUOX, PPP3R2, PCDH18, TREM1, FAM111A, ELOVL6, PTGER1, MGAT4A, WASF2, LITAF,
ZNF92, DCDC1, TMEM71, DET1, GBE1, STMN1, ABCA9, DNM3, ASCC3, POLI, DIAPH3, CD58, PABPC4L, OTC, SPRR3, CERCAM, ZNF215, KRTAP24-1, CLDN8, TCF19, FAM25A, ATP6V1E1, CAPRIN1, NUDT7, NMRAL1,
CSPP1, VCF2, TENT5D, FUCA2, DTL, PKIG, TPMT, PDCL, OPRM1, CHD7, ZNF440, PHF19, GPRASP3, NEUROD4, ILDR2, NAAA, PEG3, BEND6, TBX19, ZNF468, ACOT4, RELCH, SLC25A46, LRATD2, DYNLT3,
SH3BGRL2, CD68, MVB12B, ZDHHC13, TMPRSS11D, PLAG1, SUCLG2, CCDC85C, SAA2, DDIAS, ZNF43, SMAD2, SETDB2, TAS2R13, NTRK2, GJC3, ANGPT1, KRR1, ODF2, PALMD, PLA2R1, DDHD1, AMOTL2, PGCKA1, CEP135,
ZNF132, SLC35G3, CDC45, DDX6, CRLS1, HMGB2, USH2A, TKTL2, TMEM74, SMO, ZNF648, DYNC2H1, SMURF2, AKR1A1, KCTD14, PDGFA, C10orf90, CD59, C2orf69, MEIG1, SLC25A2, UBE2H, RELN, OTUD6B, P2RY2,
SLC26A4, N4BP2, MON1A, SPSB1, MEGF6, RUMY1, THBS2, NCR3LG1, CAAP1, RBM11, MST1, ANKRD33B, SLC22A10, ZXDA, ZNF100, HIBADH, AKR1E2, MLANA, GOLGA7, RMDN2, EMILIN2, ABCA5, NFS1, GNG3, SLC15A5,
CACUL1, KRT34, SLC26A7, EDN1, HEATR5A, UBE2L6, TICRR, NOTCH2, C4orf46, CYP4F22, ADH4, ADAM20, BIRC2, ARSB, SH2D3C, TCF7, NIN, ERI2, RUMY4, COX7A2L, LRPPRC, SPINK5, PPM1A, ZNF182, ADGB,
CHSY1, MAP9, ZNF607, WDR64, C9orf57
